Organism: Escherichia coli K-12
Source: Gene Ontology annotations
Aspect: biological process
Evidence codes: IDA direct assay

Genes annotated directly (3):
- fimF (type 1 fimbriae minor subunit FimF): involved in, IDA PMID:18292092
- fimG (type 1 fimbriae minor subunit FimG): involved in, IDA PMID:18292092
- fimH (type 1 fimbriae D-mannose specific adhesin): involved in, IDA PMID:18292092

Complexes and other annotated entities (1):
- Fimbrial Tip Complex FimFGH: involved in, IDA PMID:18292092

GO term: mechanosensory behavior
Behavior that is dependent upon the sensation of a mechanical stimulus.
Identifier: GO:0007638
Synonyms: behavioral response to mechanical stimulus; behavioural response to mechanical stimulus; mechanosensory behaviour
Parent terms: is a behavior; part of response to mechanical stimulus
